Organism: Homo sapiens
Source: Harmonizome dataset GO Biological Process Annotations 2025
Set type: biological process
Association: gene-biological process associations from curated gene annotations
Measurement: association by literature curation

Genes (13):
- CTTN (cortactin)
- EDN1 (endothelin 1)
- EDN2 (endothelin 2)
- EDN3 (endothelin 3)
- F2R (coagulation factor II thrombin receptor)
- GPER1 (G protein-coupled estrogen receptor 1)
- MYOCD (myocardin)
- NMU (neuromedin U)
- PROK2 (prokineticin 2)
- SPHK1 (sphingosine kinase 1)
- SPX (spexin hormone)
- SRF (serum response factor)
- TACR2 (tachykinin receptor 2)

Gene set: positive regulation of smooth muscle contraction
Any process that activates or increases the frequency, rate or extent of smooth muscle contraction. (Gene Ontology, GO_0045987)
Link: http://amigo.geneontology.org/amigo/term/GO:0045987
